# Brain Diseases (part 2 of 2)

Organism: Homo sapiens
Source: Harmonizome dataset CTD Gene-Disease Associations
Set type: disease
Association: gene-disease associations by manual literature curation
Measurement: association by literature curation

Genes, continued:
SESN2, PFN2, USP14, RGCC, GAB1, MFGE8, FRZB, RECK, KRT17, RORC, ABHD2, LRRFIP1, CGA, SVIL, DPYSL4, ZFP36L1, TACC3, PLPP1, APOA2, IMPDH2, IRF1, MEOX2, VAT1, ID4, IQGAP2,
GNG2, SNN, TRIM25, KCNJ16, RDH10, NRXN3, EIF1AX, HIPK1, PJA2, LDHD, RALGPS2, NKX2-5, ARF3, ZIC1, PCBP1, CREB3L3, SAA4, HNF1B, GALNT16, U2SURP, TMPRSS4, CTSV, COL9A1, PPP4R4, UROC1,
PCDHGC3, BCL3, KIF1B, GNRH1, GYG2, RARB, CDC34, HFE, PRIM2, CBX5, HSD17B11, FZD1, RAPGEF4, PAPPA, LAMP3, TRAF4, CACYBP, CCPG1, RBBP8, PRKCH, MYO5A, CD38, ALDH3A2, F2RL1, ECE1,
MAFG, PML, SLPI, ACTN2, BCL2L13, NUDC, C8A, PTRH1, HSPB3, FZD8, BMP2K, TK2, ERAP1, CDR2, MCC, SUV39H1, MOCS1, PEX2, RRAGC, FAABTP, APOBEC1, SEMA4D, UNC5B, SERPINB9, DNAJB4,
CRK, CA12, ETFA, FSCN1, NF1, TMT1A, MSX1, CAPRIN1, BAZ1A, ACACB, RBL1, RPS6, PTGES, CPA5, PCDH8, DNAJC6, NASP, TNFRSF25, TWIST1, STEAP4, SPRR1A, SOX11, CSF1R, MCM10, PIK3CA,
GPC4, DAAM1, KLK6, NFATC2, AUTS2, MANEA, ONECUT1, HDLBP, BLVRA, PFDN5, RHPN2, AGTPBP1, ECI2, SOCS5, COL13A1, NR1D2, KRT10, ADRA1B, CYB5R3, BIK, VASP, FCER1G, YWHAH, LY96, FSHR,
CCN3, CH25H, OGA, POLG, CRIP1, CRIP2, NNT, ALOX12, CARS1, ITGB4, IL15, FGF21, ATP2B1, MUCL1, TNNT1, PBLD, PRTN3, KLC1, GRIA4, PPP1R14B, SALL1, TCEA3, SAMHD1, RNF19B, PIN1,
PURA, TLCD1, CTPS2, RASSF2, EIF4G3, PNISR, SLC16A2, MFSD2A, CDS1, CXCL5, SMPD1, HLA-B, NFKBIE, HSD17B6, CSNK2A2, TM4SF1, MBNL2, NEDD4, APLP2, HAO2, CHIT1, RFX4, KLHL27, HSPB9, PLXND1,
PEX11B, SLC19A3, CYP4A22, TASOR, GNAT2, RPL23A, ZIC2, OLR1, PDE5A, TGFB3, ACTN1, INHA, CAV2, ALDH1L1, AGR2, UBB, IL10RA, FLNB, SLC39A10, ATF1, IFNA1, MBL2, LIPG, CCNL1, WNT4,
FEN1, RASSF1, YWHAZ, DNPH1, CSF3R, WNT5B, RASGRF1, ARRDC4, FLI1, CNN2, PKP4, WNT3A, SEMA6A, ADAMTS4, SLC35D1, RPS14, IRF2, CSDE1, MPDZ, USP3, SMAD3, CANX, PTX3, FSTL1, ANKRD12,
KCNJ8, NIBAN1, MAP3K6, RBPMS, WNT6, F13B, CHCHD2, MAD2L2, TUT4, SWAP70, ONECUT2, OGFOD1, BICC1, PKNOX2, PEX7, UGT1A10, BRAF, CD40LG, IRF7, RASA3, UBTF, SCLY, PAFAH1B3, TCF7, ST8SIA4,
STK38, TRA2B, CRIM1, SCG2, BNIP2, MBD2, NTHL1, SEPHS1, VASN, ADRB1, KYAT1, ENDOG, HNRNPH1, LXN, DPYSL2, MSN, NME2, CELF2, MTSS1, PALLD, STAT2, PROS1, ALOX5AP, HSPA7, RBL2,
QPCT, GTF2H1, VAV2, DOCK8, ABCB6, KIF3A, APBB2, TMED9, CALML4, PCYT1A, KHK, TLN2, PALS2, NPTX2, COL15A1, ANKRD11, BACH2, PGAM2, DMGDH, SERPINA10, RBM12, TRIO, GRB7, PAPOLA, CLDN11,
HAT1, CEL, PFKL, CDH13, SERPIND1, CD8A, DIO3, FANCD2, VTN, ZBTB20, KLF2, DMD, ALDH6A1, KIF23, ISG15, MAF, TERT, SLC36A1, CRHBP, FXR2, GABRR1, CNPY2, NIFK, SLFN5, TBXT,
YIF1A, CA14, LCOR, BLK, MICALL1, P3H3, IGFBPL1, PIGC, CCNT1, EARS2, SART3, CHRM2, SNAI1, F5, NPC2, SPDL1, DST, ERCC5, PSMD1, HDAC2, EGLN1, MED1, AXIN2, NOCT, SPON2,
IVL, GAS1, TPT1, HRH1, LRP4, CBX7, TUBA8, CSF2RA, MATN2, NHERF2, UROD, FXYD1, NDUFB2, GNAT1, GFPT1, EHD1, NFE2L3, TBX21, NDUFS3, ASIC2, LY6D, BCL2L2, EDN3, AHSG, SMC4,
SLC27A1, VCP, ATP8B1, MX2, SSTR2, FOXA1, SOX2, EIF2AK2, CYP2S1, LAMA3, PRKDC, B4GALNT1, MANSC1, IFI16, PAQR8, IGSF11, CREB3, MAP4K5, FOLH1, FNDC3A, CUBN, SCCPDH, SLC5A7, PTPRH, AMY2A,
CNOT7, APOLD1, AIMP2, HPS1, PI4KB, LPCAT1, LNPEP, RSRC2, CDC42EP3, AARS1, PKIB, MPZL1, BAG2, COMTD1, BCAT2, PARP14, CDC45, FUCA1, CHRNE, CARD10, LRBA, RTKN, GPM6A, TAF9B, CLEC10A,
TMEM243, AMY2B, H3-3B, FUS, DNAJB6, SLC37A4, ASPH, CSRP2, EREG, ELK1, NOTCH1, RELB, CTSH, DRD4, IGFBP7, AK2, SOX17, H1-0, POLD1, NFYA, MAP7, LIMCH1, CTBP2, PXMP2, GALK1,
STBD1, PRRX1, ARHGEF2, CDC14B, TCF12, PGM2L1, PRPS1, NDUFA3, HEXA, HES5, ADAMTS9, UGT2A1, SYT7, RNF125, SNAPC1, MYF5, PDCD6, FZD3, WNK4, ABCA7, REM2, HOMER3, SOX7, PDE1B, TEX261,
CYP4F3, TMEM106C, TFAM, CRHR1, NCOR2, FDXR, IDH3A, PODXL, APEH, DNAJC12, RGS10, CYP2J2, ANK2, IFI6, GTPBP2, FETUB, PSD3, PRICKLE1, CD93, KLF12, C1QC, TPP2, TRPV1, PDXK, CCKBR,
FOXP1, LAMP2, TBXAS1, COQ8A, EEF2K, PTGER4, FBXO34, RPH3A, VIPAS39, BPNT1, MOK, DNAJC21, RBKS, CGN, OSBPL10, POLE4, FERMT1, SPP2, MYOM1, VEZF1, PLVAP, NARF, PRSS12, S1PR5, MSRB2,
NHSL1, STK24, ATG3, TRPC1, CAPN2, BRIP1, PLAC8, ANTXR1, CKLF, KIF18A, CSNK2B, HMGN3, GPLD1, OGN, LHFPL6, AACS, ST3GAL6, PNPLA8, CDCA2, HSD17B3, SPAG5, IRAK1, TMEM97, CLDN3, ADRA2A,
SMAD1, CLIC4, CD63, AKAP9, ELOVL5, HNRNPR, CARHSP1, COX6C, SLC6A12, SLC47A1, RABGGTB, EDN2, COCH, TARDBP, ANGPTL2, CSTF3, KIF1A, DBT, VAMP8, PDLIM2, SRSF7, COX6B1, MEX3B, NUP58, RBMS1,
IL11, GAS6, BEX4, EPB41L3, HLA-G, NAPEPLD, CTSA, DNPEP, CHKB, ERO1B, ZC3H13, SEH1L, ECE2, IMPDH1, EYA2, CENPQ, SMURF1, RAB21, TRIP10, SYT11, TRIM38, HUS1, STX12, NCOA3, ERCC2,
SULF2, SLC6A9, NUCB2, HNF1A, BCL2A1, SOS1, APOC2, WDHD1, B4GALT1, TYRO3, AGPAT3, MYL2, DNAJA4, GMFB, TRPV2, UBE2H, SLC26A4, MERTK, MAP1LC3A, RNPEP, ARHGAP18, HJURP, GLRB, SYT3, DOHH,
RARG, CPE, ELN, ABCD3, HMGA2, EFNB2, KCNA4, PHTF1, CRTAP, ABI2, ADCY1, APBB1IP, WDR3, ZNRF1, NANS, SPATS2L, TRPM6, MANBA, FEM1B, SH3GL3, SUMF1, UBE2S, SPRR1B, MED10, RO60,
DENND5A, SRR, SMARCA1, SH3BP2, TMEM161B, CKS1B, ALDH1B1, HAS2, ATR, INSIG2, SLC4A2, SSR1, ACBD3, JMJD6, SGK2, ACTR3, MARCKSL1, NRTN, ACOT7, TOPBP1, KCND2, SUCLG2, DAPK1, IL6ST, CFH,
SCD5, HTATIP2, PAPSS2, FGFR4, ADH1A, INHBB, MMP12, EHMT2, SERPINI1, RPL5, GLB1, UBE2D3, APOH, LTBR, TNFSF4, GNG11, SMO, CX3CR1, RABGAP1L, CSE1L, NUDT7, SPRY4, SMARCA2, PPM1B, ETFDH,
SLC6A20, SLC17A8, TEAD1, RHEBL1, USO1, GRIK3, UCHL3, POPDC3, NFX1, PDE8A, GRM3, EPHB3, AGFG1, MFAP3L, SHB, NEB, MCOLN2, SNX9, PLIN5, GRHL1, POLR2F, CLSTN1, PRPF38B, HEYL, MTF2,
TNNC2, EIF4H, AXL, SLC25A20, S100G, RELT, MFSD12, TMEM69, SLITRK5, RPP21, CELF4, TMIE, NEURL2, NOG, OXCT1, GULOP, CACNA1A, COX7C, CGREF1, RSRP1, RIF1, MAP4, ACY1, ANP32E, ATP5F1E,
FZD4, FLNC, CRELD2, HACL1, KLKB1, HES6, IQGAP1, DLGAP5, BMP6, ITGB3, DCX, INSM1, HS6ST2, RAB5B, PSMD2, PLAAT4, PPP1R9A, NUS1, ITM2C, ITM2A, LHFPL2, SPTBN2, JPH1, NXN, SPR,
PCBD1, UNC13B, GOLGA2, RAB15, LYSMD2, ABHD11, KIFAP3, DOK4, PPP1R12A, TPM4, MUC1, MAPK6, GLRA1, TRPV6, SCNN1G, PLOD3, MRPS6, FBXO30, NABP1, STX3, TACSTD2, KCNQ2, UGT1A7, ESR2, PSMB5,
LRP1, FGF9, XPA, SCP2, LIFR, SYNPR, LY6G6C, HDDC2, FANCG, GART, ATAD2, FBP2, MAPK11, UROS, PNOC, NDUFV2, PFDN2, KCNE1, MFAP4, CDKN2D, FREM2, TRAP1, HABP4, ZBTB18, RANBP1,
CCS, SBSPON, SLC66A3, UBA2, MRPL18, SNCB, BUB3, PNPO, SKI, SSR2, OS9, GNA11, SLC27A4, SYTL2, MAGED1, ARPP21, TOR1A, ECHDC1, WASF2, BICD1, NPHP4, NAA38, PHLDB2, GLP1R, BET1L,
PFKP, SC5D, KCNMA1, POLE2, GSDME, GARS1, PINK1, HDAC5, RHOU, GYS2, LGALS8, BMP1, CD4, GLI2, GLI1, SOAT1, HNRNPDL, RPS2, UGT1A3, GCNT1, RAB6A, KIFC3, SCAF11, ZHX2, CLPX,
WNT2B, ITPK1, AGPAT4, ANXA8, APLP1, DCAF11, NSFL1C, ERC2, WLS, CLEC11A, TPST1, SBNO1, TINAGL1, SEPTIN9, TLE3, ISOC1, CYB561, BAZ2B, GOLM1, RPS9, JADE1, ACER2, PRPSAP1, CDCA3, TGFB1I1,
HNRNPK, GPRC5A, CAMK2N1, DHRS2, MDM4, EPS8, KDELR3, CYP11B2, HSPB6, ST3GAL5, ITPR3, CHST7, CDX4, ARGLU1, NAIP, POU4F1, NKX6-2, USP12, FZD10, ENTPD3, DAZL, ACAD10, TMEM184B, TMEM125, EDEM3,
ENPP4, STXBP2, ATP23, VNN1, ALDH1A2, HADHA, EXO1, GLIPR1, CALU, CACNA2D1, IFI27, TSHR, CORO1A, CMBL, GZMB, CASP10, RPL23, VPS13A, MEIS1, ANAPC5, FLRT3, TLE5, EPHA5, BRWD1, CYP2C18,
KLHL7, SMAD9, H2AZ2, RPRM, SCN3B, SBK1, USPL1, RCN3, LARP6, PNKD, UBE2K, TOMM70, MFAP2, CCT8, FABP6, TMF1, HPCAL4, ZCCHC7, HECA, TAOK1, IL12RB2, AMPH, DEPTOR, PLEKHA1, HEBP1,
PPM1G, COPE, SIVA1, RAD17, FZR1, MAFB, F7, GSTM4, STS, GRK5, QSOX1, SLC5A3, CYP4B1, ANK3, PBX1, CLCN3, LASP1, NAB2, LAPTM5, CACNA1G, MT-CO2, DUSP2, GDI1, CDH22, HLA-DQA1,
RFC1, MCTP1, PPP5C, GALT, PABPN1, NOVA1, CCRL2, PPP2R5C, FMOD, IFT88, UBE2J1, SAMD4A, MMAB, CHSY1, NIT1, ANP32B, MFHAS1, NAV3, NDC1, SLC27A3, DIDO1, SNTG2, PLSCR4, RGL1, NAA15,
PCOLCE2, PLEKHO1, TSPAN5, STX1A, SUOX, NOP58, SBF1, SFXN5, ALG3, PEF1, SCRN3, IL20RA, SOWAHA, MRPL40, TSN, MTHFSD, SLC8A3, ZNF165, HOXB4, VPS26A, HPDL, SIX3, THUMPD1, RAB11FIP2, DOLK,
XRN1, GRAMD1C, APOC3, PROM1, ACSL3, PCDHA6, SORBS1, OPTN, GPC1, RFC5, MIR379, CMTM5, ANKRD37, TOP2B, TTC3, KCNJ2, ENPEP, SLC6A7, GINS1, ADAMTS18, BIVM, LONRF2, LCAT, HNRNPD, ATP5ME,
NPC1L1, RPL37, NUMA1, JCHAIN, SGK3, MORF4L2, MARS1, PHLDB1, FH, COX5B, PSMD14, YWHAQ, NT5DC2, SCT, KRT7, MACROH2A1, TRIM22, RHBDF2, GPRC5B, SURF4, BORA, CRY2, DSG2, MATK, MDH2,
FA2H, KLK1, MEG3, BMPR2, TMOD1, GIPC1, AGER, CSF3, TP53I3, NBN, GRIN3A, KCNN2, RAD51C, SYN3, LY75, SFN, HYOU1, FXYD7, TPH2, RAC2, MRC1, PRODH, SLC2A13, HGS, MVD,
RYR1, PGRMC1, DPY19L1, DCAF6, POLR3D, TMEM64, MORC4, STAB1, IRX2, SLC43A2, SLC44A3, NUDT18, DCTD, ECEL1, DNM3, TENT4A, ADPRS, NFASC, FOXN3, MTCH2, EOMES, IFI35, SLC38A1, SH3BGRL, PCYT2,
ATP5PF, ARIH1, NDUFA13, PPP2R1B, ABHD1, ATP6V0C, DNAJB5, SESN3, NMU, CDK16, RBM5, ATP1B2, EML4, NEAT1, CD200, GCDH, DNAJC9, RPS16, CDK9, SASH1, SMC3, KDM4B, SPRY1, SATB1, HMBS,
ANP32A, LCP1, GNRHR, WSB1, KMT2A, PPP1R10, GBE1, EIF4A2, HPSE, CHRM1, ACTG1, CST3, PROC, ATP5F1C, TRAIP, SPRED1, WNT7A, ZMIZ1, BCL6B, SMAD5, CYP46A1, PRP4K, MFN2, AHSA1, MMP16,
ETF1, SLC25A27, GRM2, PLXNB2, TNFSF13, EML2, NCF4, OAS2, PARVA, FLNA, TPO, CCT2, CXCL3, CCR5, HBG2, GOLGA8A, NMBR, FAT3, VWA1, TESK1, SNX13, PPP1R7, LYVE1, PPP1R16B, SNCAIP,
ESYT1, GRTP1, DHRS7B, EIF3D, NCAM2, MAST4, SPAG1, GPR107, HMGN5, FAM89A, ZNF189, SMAP1, CYB5R2, STAM, CCDC93, LRRCC1, ESRP2, STX16, SNHG15, TMSB15B, CFAP97, RFC4, AS3MT, ANXA6, TPD52,
TUBB2B, SPRY2, SULT1B1, ETHE1, MEIS2, USP9X, RGS9, PLD3, EPHA4, RAD54B, PTPN21, NIPBL, UBE3A, KNL1, REV3L, KPNA4, ABHD3, IRX3, BMP5, MAGED2, SLC3A1, VAMP1, UQCRFS1, GCAT, GPATCH4,
FOXC1, ADD1, BCL6, TACR1, DYNLL1, PAFAH1B1, RYR2, ITIH3, SRSF2, E2F2, NSDHL, SMC2, SULT1E1, HAND2, RHOT2, RESP18, ANKRD13C, NELFA, FAU, CHST8, UNKL, GTF2H3, PWP2, ANKRD33B, PTTG1IP,
TBPL1, ACSM5, PPDPF, P3H2, XPO7, TET1, EMC9, SENP7, ATG4B, AFMID, OSBPL7, DEGS2, CCDC117, DIPK1A, PLCXD1, RAB11FIP3, KCNG1, ING4, FAM171A1, CARM1, POMGNT1, PTPN13, PNLIP, HTR1D, FAM111A,
P2RX2, MRPS18B, GRK6, ME3, ACAD9, E2F5, MAGI1, ITGA8, INPP1, GLRX3, TOMM40, RGS19, KCNK5, MAN2B1, EFEMP2, TDRD7, AIFM2, FILIP1L, ENAH, RBM14, LTBP4, AGL, DAD1, CNTN1, ELOVL1,
HEY2, CDV3, BCL11A, MTHFR, OGT, ADRA1D, PDE4DIP, MITF, P2RY2, BDKRB2, FGFR2, LAMB3, APOC1, CSNK1A1, TST, CA3, KCNIP3, SYT1, RBM25, RPS24, TRPM4, SCN8A, MPZ, MCCC2, PCYOX1,
TGOLN2, ELF1, TIMM17A, NDUFS4, PTPRN, SLC9A3, SF3B1, FAM13A, TUBA3C, SLC22A13, MED31, SLC52A2, ATF7, ZNF443, ST6GALNAC3, HERC5, HMG20B, GJC2, ACTR1A, FER, CPNE1, CASP14, TMEM165, MTCH1, WNT3,
LRRN1, CD247, TSPYL4, IGSF3, HKDC1, HOOK1, GLOD4, CERS4, MAPK15, FUT1, SYTL5, AP3S1, LARP4B, CLCN4, TSHZ3, RRP15, NPY5R, MRPL50, CLTRN, IYD, PLPP5, AKAP7, MICAL1, PEX1, RRAGA,
NPNT, GDF11, PLD4, PACSIN3, BRMS1, ZMYM6, TMLHE, SEMA4G, PDS5B, SFRP1, GTSE1, SHCBP1, SNAP25, GRB2, TMPRSS2, ABL1, TAP2, ADAM10, DLX5, AADAC, MAP3K12, MGAT2, NPL, TUBG1, CHD2,
DTNA, CACNA1H, SLBP, UPB1, ACVR1C, OSBPL1A, SLC22A11, TRIM63, AASS, COX8A, PICALM, CLMN, SLC25A33, PPIC, DACT2, OMD, CAP2, SLC39A6, CXXC5, NARS1, ISG20, ST6GAL1, ITGA2B, LAMB2, NUCKS1,
NCOA7, MSR1, PPP1R14A, ENTPD4, PARD3, MYOD1, KRT13, ENDOD1, PIAS1, POLB, IL17A, RCN1, TRAF1, LGR4, POLQ, KALRN, ELF2, MCF2L, SMPDL3A, CIAPIN1, FRMD4A, GATA2, TFAP4, NAT8, TRIM6,
OSBP2, RAB5C, SUCNR1, DYNC2LI1, LAPTM4B, KCNK3, AGPAT5, VPS36, IFT57, ACAD8, STRN, RRP12, DDX27, MDFIC, OLIG2, EPC2, CDH7, ZCCHC8, RAB43, IL15RA, DYM, ARPC5, FOXK2, TSPAN1, PELI2,
RDH5, PTH, SMPD3, CRABP2, PRKG1, DHRS4, TRPC6, HTR7, CES3, SLK, LRP5, MYCBP2, BRD2, CAV3, TRIM24, ABHD5, RAB8B, ACAN, POLE, TRAF5, ZAP70, GNAO1, DDR2, CAMP, GNL3,
NEXN, GOLGA4, COX7B, ATG7, GRID2, BZW1, WDR17, DBNDD1, PCDH20, SMIM11, SYPL2, FUZ, SYTL1, NFXL1, SSH3, LRRTM1, SDR9C7, HCP5, MGAT4A, IL4R, NCAPG, PRSS23, MLH1, BDKRB1, CHST6,
CDK20, RPS25, CLEC4F, CERS5, RND2, TMCC3, KCTD1, NDUFB7, NAPG, PRSS35, APEX2, CLPTM1, NUDT9, PEX16, VANGL2, CUTC, TFE3, METTL3, PPP2R2C, IKBIP, PCSK4, POU4F2, ADAP2, CPXM1, RABGEF1,
PHF3, PCMT1, NOP53, SPIRE1, DDX60, CEP70, AP1S3, STARD5, REEP1, NXPH3, USP25, GUCA1A, U2AF1, L2HGDH, RBM47, RAB38, DOK2, SPCS3, LDB2, CADPS2, TDG, SHANK2, ACTN4, AP1S1, PDPN,
NECTIN3, KNTC1, RANGAP1, RPS20, PSMA7, SDHB, FXYD3, FGF8, NCEH1, FNDC3B, S100A1, MOGAT1, DNASE1L3, XAF1, MPEG1, PIGR, GABARAPL1, CYP39A1, THBS4, RAB3D, PDE4A, CD69, ALOX15, TALDO1, PTPN11,
SLC8A1, UFD1, STRA6, EEF1D, HILPDA, F13A1, ARID5B, COX17, HMGCL, IMPA1, GSPT1, ESM1, ZYX, DLK1, PHIP, SYT5, BCL2L10, LIN7C, PTPA, SLC28A1, EPHB1, EPHB6, XPNPEP2, PTPN18, NGLY1,
ADAM15, NDEL1, RAPGEF5, PGPEP1, PMM2, MRM3, PRUNE1, RIOX2, KANK4, MFNG, HUNK, C2CD2L, GTPBP1, PCGF5, ATP8B2, RPL34, UBE2M, NDUFA9, TRAM2, VRK2, LILRB3, NRAP, RUNDC3B, PLIN3, ARHGEF1,
E2F4, PPIL4, RBMS3, STYX, UBE2E2, ATP1B1, PAH, HIPK2, HBZ, CXXC4, NUP188, ADIRF, CORO2B, INO80E, STAP1, ZFAND5, LPIN3, AEN, ACADSB, TSLP, SPTLC2, GALE, MID1IP1, DDX21, CYLD,
CRYL1, SLC16A7, DUSP14, SLC25A3, LMAN1, SLC26A2, ALDH4A1, RPS10, C7, SRD5A1, RPS26P47, CD27, RPS29, RBP2, VPS13D, KIDINS220, ASTN2, CDC42EP1, OSR1, MARK1, GTF2H4, LIAS, MTPN, RICTOR, MAGOH,
MBTD1, TMEFF1, EMX2, KLF1, AMFR, TULP3, PNMT, ATP6V0B, PLEKHH1, GREM2, ANGPTL6, GNB4, PRCP, NRG4, CCDC90B, MTHFD2L, GMPPA, CLCN7, CDC73, PKN2, SENP6, NT5C2, NOL8, MARCHF7, AFM,
RNPS1, C4A, PRMT3, SEPTIN6, SOX6, RCOR1, VPS45, BLMH, FIGN, SERTAD4, SAT2, PIK3AP1, CGNL1, NAV1, RASAL2, SLC12A8, GPR88, SHROOM3, BTNL8, TFAP2C, LSR, MAPK10, MAPK12, KCNJ11, C1R,
TNFRSF9, GLUD1, RIDA, C1QBP, FGL1, CLGN, SACS, SAA2, TSPAN8, F11R, HK1, CENPE, SREBF2, ADCY5, PDP1, PRKD3, CSF2RB, UGP2, RPS15, TYROBP, P2RX4, DKK3, GULP1, CDH5, IRF6,
ELOVL2, APLNR, SLC17A2, CDC42EP5, RIN3, SLC35F2, TPD52L2, MOBP, UBA1, EPHA3, EPG5, LIN7B, TMEFF2, CBX6, DVL2, RAB8A, SAR1B, CIB2, ANGPTL3, IGF2BP2, RHOJ, ARID5A, NDUFB4, MAS1, MLF1,
CAP1, RPL30, NR2C2, LRPPRC, AP3D1, RIPOR2, PRMT7, CHRND, RYR3, ZDHHC14, MRPL4, HLA-DRA, ARID4A, NDUFC2, UTS2, OSTC, ABCA8, LYPLAL1, ZCCHC24, SERINC5, LRRC8D, L3MBTL3, MMP10, PTGER3, ZNF385A,
ISLR2, HOXB8, RNF32, CA7, MED12, ARHGAP35, ISM1, FSIP1, MAP6D1, NAA25, MCF2, KCTD11, IQCB1, EIF1AD, TTC4, MED18, GFOD2, PIGY, CCDC124, TAF1A, VMP1, EVI2A, XRCC6, CREG1, ADAM8,
RPL3, UGT2B15, ATP5IF1, MMD, ERCC6L, KLF15, IDO1, RPN2, ARID1A, UBD, SHC1, HTT, VPS13B, KCNA2, SDCCAG8, MXRA7, SSB, CLIC3, FNDC5, PREPL, GOLT1B, TAF1, SLC24A3, PIK3C2G, FUT4,
OTX2, POLR1H, CHD7, RRP1B, NAPA, RTN4IP1, SNRNP25, PARM1, IARS1, ORAI1, DCUN1D4, PDZD2, SSTR1, MUC2, CCDC88A, SLC6A1, CETN3, SCARA3, KBTBD11, SELENOS, ABTB3, CDX2, PEX12, PES1, FMO4,
PDZRN3, ATRNL1, CSRNP2, ULK2, PEG10, SLC66A2, CENPW, SAXO6, CYP2U1, MTDH, PTPRU, SH3PXD2A, C1QTNF5, TLCD4, SP110, TGIF2, ANPEP, ECT2, IFIT3, ARNT2, HDAC4, PRF1, RPL31, RHEB, TNS3,
FGL2, PPBP, ABCC9, CLDN2, RARRES1, SLC16A10, GCG, EZH2, GNE, HNRNPU, RPL7, ALDH18A1, SLC10A2, POLA2, RPL10, SYK, GZMA, RUNX3, ATP2B2, LGMN, ALDH3B1, SFXN1, HIVEP1, RGS6, RHCG,
SPINK4, TPSAB1, HOXA3, GDAP2, RPS26, OTUB1, MAN2A2, SNRPB2, CDON, LAT2, AMPD2, CD3E, EYA4, EXOC6, SPHK2, B3GALT2, SLC2A12, UBE2A, RAB3A, DNAJC4, ELAVL4, FKBP3, MPC2, TSPAN13, LDLRAD3,
CBLL1, THEMIS2, IGSF9, P2RX5, PCBP4, OAZ1, OTUD7B, AP3M1, S100A14, BRD3, NEK2, PBXIP1, PURB, CSTF2, AXIN1, MAST3, RNF6, GNG12, TTLL7, TMEM74, ECHDC3, ALPK2, SFXN3, SOX13, TMTC1,
RCBTB2, PRICKLE2, DIXDC1, SLC26A6, ADAMTS2, NETO2, PAK6, ZIC5, HAPLN1, ARID4B, DDX3Y, TRIM31, SND1, PECR, FANCI, CCL19, RPA2, NRXN1, MPG, SMC1A, CYP2F1, PSMC3IP, SERBP1, DUSP8, CADM1,
LAMP5, PLA2G7, SLC29A2, GABRE, RPE65, RACGAP1, CLDN4, SLC36A4, ART4, GNS, CHCHD3, EPHA7, ABCB9, NRIP3, NIF3L1, HNRNPC, CD99L2, MTFR1, PIK3IP1, NMT1, ATP6V0A1, LIMS1, SLC30A10, AKTIP, NCKAP1,
PGM2, SLC25A23, TFCP2L1, APCDD1, RASSF5, HJV, MID1, PPP4R3B, SH3BGRL3, HEXIM1, PEX13, IFT25, USF2, TMTC4, TM6SF1, MBD4, UGT2A3, UIMC1, SEMA3A, C1QTNF4, ADI1, LAP3, ATF7IP, BCO2, EMILIN2,
DUSP9, WWOX, KRT14, GK, TPP1, DBF4, FBLN5, SCN5A, UQCRC1, SRSF5, SLC25A5, STAT5A, NRF1, CHST1, ERICH1, EN2, ASAP1, NPAS3, ADAT1, NUDT12, EGFL6, KIRREL3, SHC3, CLIP3, RANBP6,
SOCS7, NPTXR, CRISPLD1, CPVL, FEZF2, TRPM3, KCNK15, DDX59, ADAMTS12, PPP4R2, MARVELD2, PMEL, MTERF2, LRRC8E, NCLN, THSD7A, EIF1, IRAK2, ELAVL1, IFNGR2, FOXM1, KCNA1, CRADD, BCO1, GSTO2,
NPEPPS, TLN1, GTPBP4, SYCP3, SNRPA1, TNK2, QKI, RAB11B, CD46, KIF5A, SNU13, GBX2, TMC5, WNT10B, GLIPR2, ABLIM3, GFM1, AGXT2, GABRP, KPNA1, RUFY3, EZH1, LPGAT1, SLC35B1, LONRF3,
PCDH9, ERMP1, SARAF, PI4K2B, TNPO1, GCA, PRRC2C, CCL11, GNMT, RETN, ERO1A, FLCN, SGMS1, KIF22, TRPV4, CAD, RPLP0, LIPA, HEY1, MYH9, TYR

Link: http://ctdbase.org/detail.go?type=disease&acc=MESH:D001927
